Gene set: 15845616-Table3
Species: Homo sapiens
Database: Harmonizome dataset GeneSigDB Published Gene Signatures
Study: PMID:15845616
Link: http://genesigdb.org/genesigdb/signaturedetail.jsp?signatureId=15845616-Table3
Set type: PubMedID
Association: gene-PubMedID associations by PubMedID of publication reporting gene signature
Measurement: association by data aggregation

Genes (63):
- ACOT1 (acyl-CoA thioesterase 1)
- ACOT7 (acyl-CoA thioesterase 7)
- ADH5 (alcohol dehydrogenase 5 (class III), chi polypeptide)
- ALDH1A1 (aldehyde dehydrogenase 1 family member A1)
- ANKH (ANKH inorganic pyrophosphate transport regulator)
- AREG (amphiregulin)
- ARL4C (ARF like GTPase 4C)
- ATP1B1 (ATPase Na+/K+ transporting subunit beta 1)
- ATP6V1B2 (ATPase H+ transporting V1 subunit B2)
- BCAT1 (branched chain amino acid transaminase 1)
- BMP2K (BMP2 inducible kinase)
- CA2 (carbonic anhydrase 2)
- CAPRIN2 (caprin family member 2)
- CCNG1 (cyclin G1)
- CITED2 (Cbp/p300 interacting transactivator with ED-rich tail 2)
- CLCN5 (Cl-/H+ antiporter 5)
- CYP26A1 (cytochrome P450 family 26 subfamily A member 1)
- EFNB2 (ephrin B2)
- EMB (embigin)
- EMP1 (epithelial membrane protein 1)
- ENPP1 (ectonucleotide pyrophosphatase/phosphodiesterase 1)
- ERRFI1 (ERBB receptor feedback inhibitor 1)
- FAM3C (FAM3 metabolism regulating signaling molecule C)
- FST (follistatin)
- G6PD (glucose-6-phosphate dehydrogenase)
- GARS1 (glycyl-tRNA synthetase 1)
- GATA2 (GATA binding protein 2)
- GGCT (gamma-glutamylcyclotransferase)
- GGTA1P
- GJB2 (gap junction protein beta 2)
- GNMT (glycine N-methyltransferase)
- HDC (histidine decarboxylase)
- HIF1A (hypoxia inducible factor 1 subunit alpha)
- HMGA2 (high mobility group AT-hook 2)
- HOPX (HOP homeobox)
- IL13RA2 (interleukin 13 receptor subunit alpha 2)
- ISG20 (interferon stimulated exonuclease gene 20)
- KCNK1 (potassium two pore domain channel subfamily K member 1)
- KLK1 (kallikrein 1)
- KLK3 (kallikrein related peptidase 3)
- LEPROT (leptin receptor overlapping transcript)
- LIFR (LIF receptor subunit alpha)
- LMO7 (LIM domain 7)
- MARCKS (myristoylated alanine rich protein kinase C substrate)
- MCOLN2 (mucolipin TRP cation channel 2)
- MYD88 (MYD88 innate immune signal transduction adaptor)
- NFIL3 (nuclear factor, interleukin 3 regulated)
- NHEJ1 (non-homologous end joining factor 1)
- NPL (N-acetylneuraminate pyruvate lyase)
- PDK3 (pyruvate dehydrogenase kinase 3)
- PDLIM1 (PDZ and LIM domain 1)
- PDXDC1 (pyridoxal dependent decarboxylase domain containing 1)
- PDZK1IP1 (PDZK1 interacting protein 1)
- PFKFB3 (6-phosphofructo-2-kinase/fructose-2,6-biphosphatase 3)
- PIP5K1B (phosphatidylinositol-4-phosphate 5-kinase type 1 beta)
- PLPP3 (phospholipid phosphatase 3)
- PNKD (PNKD metallo-beta-lactamase domain containing)
- SGK1 (serum/glucocorticoid regulated kinase 1)
- SLC2A3 (solute carrier family 2 member 3)
- STX18 (syntaxin 18)
- TIPARP (TCDD inducible poly(ADP-ribose) polymerase)
- TSPAN8 (tetraspanin 8)
- ZDHHC3 (zDHHC palmitoyltransferase 3)
